Gene set: tyrosine metabolic process (GO:0006570)
Species: Caenorhabditis elegans
Database: WormEnrichr library GO Biological Process GeneRIF Predicted zscore
Set type: genes predicted for the term from their co-expression with genes already linked to it

Genes (200):
aat-3, aex-3, afd-1, ajm-1, alg-1, anoh-2, apa-2, arrd-4, atg-2, attf-4, B0198.3, B0228.6, B0353.1, bet-2, bltp-3B, bug-1, C06B8.7, C14A11.2, C24A8.6, C46C2.2, cam-1, cbp-1, cdh-1, cdh-3, cdh-4,
cdh-9, ced-11, cfi-1, chd-3, chd-7, clec-78, cls-3, cnt-2, coh-1, col-99, crb-1, cst-2, D2005.6, daf-19, daf-3, ddr-1, ddr-2, dep-1, dex-1, dgn-1, dip-2, dlg-1, dpy-21, dpy-22, dpy-23,
dys-1, ebax-1, efn-4, egl-46, elks-1, epg-7, ephx-1, epi-1, F10G8.8, F25F8.1, F26F12.3, F39C12.1, F46H5.4, F47G4.4, F53B3.5, F54C8.6, fln-2, fmi-1, fmil-1, frm-7, gap-2, gck-4, gei-4, gei-8, gogo-1,
gpb-1, grdn-1, hbl-1, hda-4, hlb-1, hmr-1, hst-3.2, igcm-1, igcm-2, igcm-3, jac-1, jmjd-3.1, K09F5.6, K10C3.4, klc-2, kpc-1, lam-1, lam-2, ldb-1, let-526, lgl-1, lin-14, lin-17, lin-59, lrch-1,
lrk-1, lron-11, lrp-2, mab-20, madd-2, magi-1, max-1, mec-8, mig-10, mig-38, miz-1, myrf-2, ncam-1, ncx-3, nhl-3, nlr-1, nrx-1, nsy-1, nurf-1, ogt-1, osg-1, pat-3, pkn-1, plx-1, plx-2,
pqn-15, pqn-41, pqn-65, ptp-1, ptp-3, ptrn-1, R03H10.2, R04E5.8, R09E10.5, rbc-1, rga-9, rig-1, rpm-1, rsf-1, sax-3, sax-7, scd-1, sdc-3, sdn-1, sea-2, sec-16A.2, set-16, set-19, shn-1, slo-1,
sma-1, sma-9, snx-27, sor-1, spc-1, src-1, ssl-1, sup-26, sup-37, syd-1, syd-2, syg-1, syg-2, tag-278, ten-1, tln-1, toca-1, toe-4, tol-1, ttx-1, ttyh-1, tub-2, unc-2, unc-33, unc-34,
unc-40, unc-44, unc-5, unc-51, unc-53, unc-70, unc-73, unc-84, vab-1, vab-10, vab-15, vab-3, vps-50, W03G11.4, wdfy-3, Y39G10AR.11, Y43F8C.3, Y64G10A.7, Y75B8A.6, zag-1, zfh-2, zfp-1, ZK287.1, zoo-1, ztf-6
